microRNA set: HBP1
Species: Homo sapiens
Database: miEAA, NPInter mature

microRNAs (47):
hsa-miR-4279, hsa-miR-548f-3p, hsa-miR-487b-3p, hsa-miR-2052, hsa-miR-1183, hsa-miR-629-3p, hsa-miR-29c-3p, hsa-miR-3065-3p, hsa-miR-670-3p, hsa-miR-374b-3p, hsa-miR-570-3p, hsa-miR-3171, hsa-miR-593-3p, hsa-miR-411-3p, hsa-miR-361-3p, hsa-miR-32-3p, hsa-miR-494-3p, hsa-miR-1305, hsa-miR-3144-3p, hsa-miR-767-3p, hsa-miR-126-3p, hsa-miR-561-3p, hsa-miR-548g-3p, hsa-miR-3163, hsa-miR-4259,
hsa-miR-1284, hsa-miR-197-3p, hsa-miR-656-3p, hsa-miR-29a-3p, hsa-miR-498-5p, hsa-miR-573, hsa-miR-140-3p, hsa-miR-3183, hsa-miR-4305, hsa-miR-144-3p, hsa-miR-641, hsa-miR-4268, hsa-miR-590-3p, hsa-miR-29b-2-5p, hsa-miR-548e-3p, hsa-miR-486-3p, hsa-miR-556-3p, hsa-miR-379-3p, hsa-miR-3190-5p, hsa-miR-130b-3p, hsa-miR-511-5p, hsa-miR-568
